Organism: Homo sapiens
Source: Human Phenotype Ontology gene annotations
Further genes annotated only to more specific terms: 329

Genes with this phenotype in their diseases (5):
- BCR (BCR activator of RhoGEF and GTPase): Chronic myeloid leukemia (ORPHA:521, frequent)
- NLRP3 (NLR family pyrin domain containing 3): CINCA syndrome (ORPHA:1451, very frequent)
- RUNX1 (RUNX family transcription factor 1): Chronic myeloid leukemia (ORPHA:521, frequent)
- ABL1 (ABL proto-oncogene 1, non-receptor tyrosine kinase): Chronic myeloid leukemia (ORPHA:521, frequent)
- ABHD5 (abhydrolase domain containing 5, lysophosphatidic acid acyltransferase): Neutral lipid storage disease with ichthyosis (ORPHA:98907, frequent)

Phenotype: Abnormal granulocyte morphology
Any structural abnormality or abnormal count of granulocytes.
Identifier: HP:0001911
Synonyms: Abnormality of granulocytes
Parent terms: is a Abnormal myeloid leukocyte morphology
Child terms with annotated genes: Abnormality of neutrophils (281); Abnormal eosinophil morphology (79); Abnormal basophil morphology (8); Abnormal granulocyte count (290); Abnormal mast cell morphology (8)
